Solute carrier family 40 member 1 (SLC40A1)
Therapeutic Target Database, clinical trial target

Gene: SLC40A1
Synonyms: SLC11A3; MSTP079; IREG1; Ferroportin-1; FPN1
Class: Ferroportin protein
Function: Mediates iron efflux in the presence of a ferroxidase (hephaestin and/or ceruloplasmin). May be involved in iron export from duodenal epithelial cell and also in transfer of iron between maternal and fetal circulation.

Drugs by highest clinical status
Phase 2: LY2928057 (modulator)
Phase 1: Ferroportin mab; M012
